Open wound of foot except toe(s) alone
Homo sapiens, Enrichr library PheWeb 2019

Set type: genes mapped to variants associated with a trait
Resource: http://pheweb.sph.umich.edu/

Genes (25):
- RP9 (RP9 pre-mRNA splicing factor)
- DCHS2 (dachsous cadherin-related 2)
- ID2 (inhibitor of DNA binding 2)
- TMEM132B (transmembrane protein 132B)
- EMX2 (empty spiracles homeobox 2)
- SILC1 (sciatic injury induced lincRNA upregulator of SOX11)
- KLHL4 (kelch like family member 4)
- TWIST2 (twist family bHLH transcription factor 2)
- CTIF (cap binding complex dependent translation initiation factor)
- ACSS2 (acyl-CoA synthetase short chain family member 2)
- FDX1 (ferredoxin 1)
- ALX4 (ALX homeobox 4)
- SLC7A11 (solute carrier family 7 member 11)
- SERPINA11 (serpin family A member 11)
- CADPS (calcium dependent secretion activator)
- MMP24 (matrix metallopeptidase 24)
- ATP10A (ATPase phospholipid transporting 10A (putative))
- CDH9 (cadherin 9)
- MKI67 (marker of proliferation Ki-67)
- WASHC4 (WASH complex subunit 4)
- SERPINA9 (serpin family A member 9)
- EDEM2 (ER degradation enhancing alpha-mannosidase like protein 2)
- CDC42BPA (CDC42 binding protein kinase alpha)
- TMEM14A (transmembrane protein 14A)
- FAM174B (family with sequence similarity 174 member B)
